Food intake (FI)
Therapeutic Target Database, discontinued target



Drugs by highest clinical status
Discontinued in Phase 2: HMR-1426 (modulator)
